Organism: Macaca mulatta
Source: Gene Ontology annotations
Aspect: molecular function
Evidence codes: IBA biological aspect of ancestor; IEA electronic annotation

Genes annotated directly (3):
- CYP1A1 (cytochrome P450 family 1 subfamily A member 1): enables, IEA
- CYP4A11 (cytochrome P450 family 4 subfamily A member 11): enables, IBA
- CYP4A45 (cytochrome P450 family 4 subfamily A member 45): enables, IBA

Further genes annotated to more specific terms (15):
- A0A5F7ZH34
- A0A5F7ZNA4
- CYP2A23 (cytochrome P450, family 2, subfamily A, polypeptide 23)
- CYP2A24 (cytochrome P450, family 2, subfamily A, polypeptide 24)
- CYP2A29 (cytochrome P450 family 2 subfamily A member 29)
- CYP2B6 (cytochrome P450 family 2 subfamily B member 6)
- CYP2C18 (cytochrome P450 family 2 subfamily C member 18)
- CYP2E1 (cytochrome P450 family 2 subfamily E member 1)
- CYP2G2 (cytochrome P450 family 2 subfamily G member 2)
- CYP2J2 (cytochrome P450 family 2 subfamily J member 2)
- CYP2S1 (cytochrome P450 family 2 subfamily S member 1)
- CYP4F11 (cytochrome P450 family 4 subfamily F member 11)
- F6Z1B3
- LOC114675607
- LOC678688 (cytochrome P450 family 2 subfamily E member 1)

GO term: arachidonate monooxygenase activity
Catalysis of the incorporation of one atom from molecular oxygen into arachidonic acid and the reduction of the other atom of oxygen to water.
Identifier: GO:0008391
Synonyms: arachidonic acid monooxygenase activity
Parent terms: is a monooxygenase activity; is a oxidoreductase activity, acting on paired donors, with incorporation or reduction of molecular oxygen
Child terms with annotated genes: arachidonate epoxygenase activity (16)
